Cell type: Myeloid cells, Yolk sac
Species: Mus musculus
Database: singleCellBase
Papers: Requisite Chromatin Remodeling for Myeloid and Erythroid Lineage Differentiation from Erythromyeloid Progenitors
Tissue: Yolk sac

Markers, PMID 33207205 (4):
Adgre1, Trem2, Csf1r, Cx3cr1

Markers, PMID 33207205 (5):
- Cd68 (CD68 antigen)
- Cd86 (CD86 antigen)
- Fcgr1 (Fc receptor, IgG, high affinity I)
- Irf8 (interferon regulatory factor 8)
- P2ry6 (pyrimidinergic receptor P2Y, G-protein coupled, 6)
